# EPLC-272H

Organism: Homo sapiens
Source: Harmonizome dataset Sanger Dependency Map Cancer Cell Line Proteomics
Set type: cell line
Association: gene-cell line associations by differential expression of genes across cell lines
Measurement: protein expression by mass spectrometry

cell line derived from Other Solid Cancers Tumour (Cell Model Passports, SIDM01044)

Higher abundance (99):
AAAS ACAD9 ACO2 AKAP8 ALDH18A1 AMOT ANKRD44 APOLD1 ARMC10 ASB7 ATP2C1 BAZ1B BET1 BUD31 CACNA2D2 CCDC170 CDC5L CENPP CHLSN CLPB CPSF1 CPT1A CUX1 DDX51 DHCR7
DKC1 EFTUD2 EHMT2 EPHB4 ERCC5 ETV6 EXOC6B FANCD2 FBXO22 FBXO7 FIS1 GCAT GCDH GTPBP10 HSD17B2 ISY1 KCTD5 KRI1 KRT5 KRT6B L1RE1 LAMTOR1 LMNB2 MAFK MALSU1
MEPCE MRPS2 MRRF NOLC1 NOP10 NOP56 NOP58 NOP9 NUMA1 NUP107 NUP155 PFAS PLOD3 PLRG1 PMPCB PNMA5 PRPF19 PRPF6 PTBP3 PTCD1 RAB6A RABEPK RBM12B RIF1 RNF185
RNF5 SAFB2 SCFD1 SLC12A9 SLC25A13 SOD1 SUN1 SUN2 TACSTD2 TFB1M THOC1 THOC2 THOC6 THOC7 TIMM44 TMEM126B TRA2A TRMT10C VAMP5 WDR12 WDR33 WIZ ZBTB7A ZMPSTE24

Lower abundance (98):
- ACACA (acetyl-CoA carboxylase alpha)
- ACP1 (acid phosphatase 1)
- ALDH9A1 (aldehyde dehydrogenase 9 family member A1)
- ANKZF1 (ankyrin repeat and zinc finger peptidyl tRNA hydrolase 1)
- ARCN1 (archain 1 coat protein complex I subunit delta)
- ATIC (5-aminoimidazole-4-carboxamide ribonucleotide formyltransferase/IMP cyclohydrolase)
- ATXN2 (ataxin 2)
- BABAM1 (BRISC and BRCA1 A complex member 1)
- C11orf68 (chromosome 11 open reading frame 68)
- C12orf57 (chromosome 12 open reading frame 57)
- C8orf33 (chromosome 8 open reading frame 33)
- CAB39 (calcium binding protein 39)
- CAMK2D (calcium/calmodulin dependent protein kinase II delta)
- CAND1 (cullin associated and neddylation dissociated 1)
- CDC42BPB (CDC42 binding protein kinase beta)
- CDK5 (cyclin dependent kinase 5)
- CDS1 (CDP-diacylglycerol synthase 1)
- CMTR1 (cap methyltransferase 1)
- COPS7A (COP9 signalosome subunit 7A)
- COQ8B (coenzyme Q8B)
- DNAJC16 (DnaJ heat shock protein family (Hsp40) member C16)
- DOHH (deoxyhypusine hydroxylase)
- DRG2 (developmentally regulated GTP binding protein 2)
- EIF4EBP1 (eukaryotic translation initiation factor 4E binding protein 1)
- EIF4G3 (eukaryotic translation initiation factor 4 gamma 3)
- EXOG (exo/endonuclease G)
- FGD4 (FYVE, RhoGEF and PH domain containing 4)
- FGFR1 (fibroblast growth factor receptor 1)
- FIBP (FGF1 intracellular binding protein)
- FTO (FTO alpha-ketoglutarate dependent dioxygenase)
- GALE (UDP-galactose-4-epimerase)
- GMEB2 (glucocorticoid modulatory element binding protein 2)
- GMFB (glia maturation factor beta)
- GPATCH11 (G-patch domain containing 11)
- GPD1L (glycerol-3-phosphate dehydrogenase 1 like)
- IDI1 (isopentenyl-diphosphate delta isomerase 1)
- IFRD2 (interferon related developmental regulator 2)
- IRF2BP1 (interferon regulatory factor 2 binding protein 1)
- ISOC1 (isochorismatase domain containing 1)
- ITPK1 (inositol-tetrakisphosphate 1-kinase)
- KIF2A (kinesin family member 2A)
- L1TD1 (LINE1 type transposase domain containing 1)
- LSM12 (LSM12 homolog)
- MAGED2 (MAGE family member D2)
- MAP1A (microtubule associated protein 1A)
- MCDR3 (macular dystrophy, retinal 3)
- MCM10 (minichromosome maintenance 10 replication initiation factor)
- MED29 (mediator complex subunit 29)
- MPLKIP (M-phase specific PLK1 interacting protein)
- MTRF1L (mitochondrial translation release factor 1 like)
- MVD (mevalonate diphosphate decarboxylase)
- NAA50 (N-alpha-acetyltransferase 50, NatE catalytic subunit)
- NUBP2 (NUBP iron-sulfur cluster assembly factor 2, cytosolic)
- OR4K3 (olfactory receptor family 4 subfamily K member 3 (gene/pseudogene))
- PAFAH1B2 (platelet activating factor acetylhydrolase 1b catalytic subunit 2)
- PDXK (pyridoxal kinase)
- PELO (pelota mRNA surveillance and ribosome rescue factor)
- PFKL (phosphofructokinase, liver type)
- PGK2 (phosphoglycerate kinase 2)
- PHAX (phosphorylated adaptor for RNA export)
- PIN4 (peptidylprolyl cis/trans isomerase, NIMA-interacting 4)
- PKN1 (protein kinase N1)
- POLE4 (DNA polymerase epsilon 4, accessory subunit)
- PPP1R14B (protein phosphatase 1 regulatory inhibitor subunit 14B)
- PPP1R7 (protein phosphatase 1 regulatory subunit 7)
- PPP2R1B (protein phosphatase 2 scaffold subunit Abeta)
- PPP2R5D (protein phosphatase 2 regulatory subunit B'delta)
- PRIM1 (DNA primase subunit 1)
- PRKAA2 (protein kinase AMP-activated catalytic subunit alpha 2)
- PRRC2B (proline rich coiled-coil 2B)
- PSMC3 (proteasome 26S subunit, ATPase 3)
- PSMC4 (proteasome 26S subunit, ATPase 4)
- PSMC5 (proteasome 26S subunit, ATPase 5)
- PSMC6 (proteasome 26S subunit, ATPase 6)
- PSMD2 (proteasome 26S subunit ubiquitin receptor, non-ATPase 2)
- PSMD9 (proteasome 26S subunit, non-ATPase 9)
- PSME4 (proteasome activator subunit 4)
- PXN (paxillin)
- S100A13 (S100 calcium binding protein A13)
- SLBP (stem-loop histone mRNA binding protein)
- SLC26A2 (solute carrier family 26 member 2)
- SMAP2 (small ArfGAP2)
- SPATS2 (spermatogenesis associated serine rich 2)
- SUMO2 (small ubiquitin like modifier 2)
- TAOK1 (TAO kinase 1)
- TBCC (tubulin folding cofactor C)
- TCIRG1 (T cell immune regulator 1, ATPase H+ transporting V0 subunit a3)
- TRIM2 (tripartite motif containing 2)
- TRIM24 (tripartite motif containing 24)
- TWF2 (twinfilin actin binding protein 2)
- UBA3 (ubiquitin like modifier activating enzyme 3)
- UBE2O (ubiquitin conjugating enzyme E2 O)
- UBR5 (ubiquitin protein ligase E3 component n-recognin 5)
- UFC1 (ubiquitin-fold modifier conjugating enzyme 1)
- USP15 (ubiquitin specific peptidase 15)
- VPS16 (VPS16 core subunit of CORVET and HOPS complexes)
- WDR77 (WD repeat domain 77)
- ZC3H6 (zinc finger CCCH-type containing 6)

Link: https://cellmodelpassports.sanger.ac.uk/passports/SIDM01044
